# Monoatomic Ion Transport (GO:0006811)

Organism: Homo sapiens
Source: Enrichr library GO Biological Process 2026
Set type: genes annotated to a Gene Ontology biological process
Resource: http://www.geneontology.org/

Genes (51):
AKAP7, AQP11, ATP10D, ATP11B, ATP1A4, CALHM1, CHRNA2, CHRNA3, CHRNA4, CHRNA7, CHRNB1, CHRNB2, CHRNB4, CNGA3, CNGB1, CNGB3, GABRB1, GLRA1, GLRB, GRIN1, HCN4, KCNJ1, LASP1, LRRC8A, MCOLN1,
NHERF4, P2RX1, PANX1, PANX2, PANX3, PIEZO1, PIEZO2, PKD1L3, PKD2L1, PLP2, SLC12A5, SLC12A6, SLC17A5, SLC26A3, SLC26A9, SLC39A1, SLC4A1, SLC4A2, TMEM63C, TRPA1, TRPC6, TRPM3, TSPO, VDAC1, VDAC2,
WNK1
